BIRC6 (Homo sapiens): relations recorded in MSigDB transcription factor motif sets

BIRC6 has its expression controlled by FOXO4; MAFG.